positive regulation of myeloid cell differentiation
Xenopus tropicalis, Gene Ontology annotations

Any process that activates or increases the frequency, rate or extent of myeloid cell differentiation.

Identifier: GO:0045639
Synonyms: up regulation of myeloid cell differentiation; up-regulation of myeloid cell differentiation; upregulation of myeloid cell differentiation
Parent terms: is a positive regulation of cell differentiation; is a regulation of myeloid cell differentiation
Regulates: positively regulates myeloid cell differentiation
Child terms with annotated genes: positive regulation of myeloid leukocyte differentiation (4); positive regulation of megakaryocyte differentiation (2)
Aspect: biological process
Evidence codes: IBA biological aspect of ancestor; IEA electronic annotation

Genes annotated directly (1):
- csf3 (colony stimulating factor 3): acts upstream of or within, IEA | involved in, IBA

Further genes annotated to more specific terms (6):
- tnfsf11 (TNF superfamily member 11)
- il34 (interleukin 34)
- pithd1 (PITH (C-terminal proteasome-interacting domain of thioredoxin-like) domain containing 1)
- mturn (maturin, neural progenitor differentiation regulator homolog (Xenopus))
- tmem64 (transmembrane protein 64)
- tesc (tescalcin)
